Lobelanine
Homo sapiens, Probes & Drugs

Targets (11):
- CHRNB4 (cholinergic receptor nicotinic beta 4 subunit): biochemical pActivity 5.11
- CHRNB2 (cholinergic receptor nicotinic beta 2 subunit): biochemical pActivity 5.11
- CHRNA9 (cholinergic receptor nicotinic alpha 9 subunit): biochemical pActivity 5.11
- CHRNA3 (cholinergic receptor nicotinic alpha 3 subunit): biochemical pActivity 5.11
- CHRNA7 (cholinergic receptor nicotinic alpha 7 subunit): biochemical pActivity 5.11
- CHRNA2 (cholinergic receptor nicotinic alpha 2 subunit): biochemical pActivity 5.11
- CHRNA4 (cholinergic receptor nicotinic alpha 4 subunit): biochemical pActivity 5.11
- CHRNA6 (cholinergic receptor nicotinic alpha 6 subunit): biochemical pActivity 5.11
- CHRNB3 (cholinergic receptor nicotinic beta 3 subunit): biochemical pActivity 5.11
- CHRNA10 (cholinergic receptor nicotinic alpha 10 subunit): biochemical pActivity 5.11
- CHRNA5 (cholinergic receptor nicotinic alpha 5 subunit): biochemical pActivity 5.11
